Organism: Homo sapiens
Source: Probes & Drugs

Targets (10):
- LTA4H (leukotriene A4 hydrolase): biochemical pActivity 4.32
- KDM4E (lysine demethylase 4E): biochemical pActivity 4.55
- NPC1 (NPC intracellular cholesterol transporter 1): biochemical pActivity 5.5
- NPSR1 (neuropeptide S receptor 1): biochemical pActivity 4.9
- POLB (DNA polymerase beta): biochemical pActivity 4.05
- PHKA2 (phosphorylase kinase regulatory subunit alpha 2): biochemical pActivity 4.9
- RAB9A (RAB9A, member RAS oncogene family): biochemical pActivity 5.55
- AMPC: biochemical pActivity 4.4
- ALDH1A1 (aldehyde dehydrogenase 1 family member A1): biochemical pActivity 4.72
- SMN1 (survival of motor neuron 1, telomeric): biochemical pActivity 4.65

Compound: PD158951
